Organism: Canis lupus familiaris
Source: Gene Ontology annotations
Aspect: biological process
Evidence codes: IEA electronic annotation

Genes annotated directly (1):
- NPHP3 (nephrocystin 3): involved in, IEA

GO term: determination of intestine left/right asymmetry
Determination of the asymmetric location of the intestine loops with respect to the left and right halves of the organism.
Identifier: GO:0071908
Parent terms: is a determination of digestive tract left/right asymmetry
